Organism: Homo sapiens
Source: DIANA-TarBase v9

Genes raised by the microRNA, by Western Blot (1):
- CDH1 (cadherin 1)

Targets supported by AGO-IP (5):
- RUNX1 (RUNX family transcription factor 1)
- VEGFA (vascular endothelial growth factor A)
- PRKAB1 (protein kinase AMP-activated non-catalytic subunit beta 1)
- TFRC (transferrin receptor)
- RIOK3 (RIO kinase 3)

Targets supported by AGO-IP, HITS-CLIP (3):
- EDEM1 (ER degradation enhancing alpha-mannosidase like protein 1)
- EP300 (EP300 lysine acetyltransferase)
- KEAP1 (kelch like ECH associated protein 1)

Targets supported by AGO-IP, HITS-CLIP, PAR-CLIP, RNA-Seq (1):
CBX1

Targets supported by AGO-IP, Luciferase Reporter Assay (1):
WDR37

Targets supported by CLASH, HITS-CLIP, PAR-CLIP (1):
- EPHA2 (EPH receptor A2)

Targets supported by Chimeric fragments (3):
CSDE1, RNF167, TSLIG3B

Targets supported by Chimeric fragments, HITS-CLIP (1):
- PTP4A1 (protein tyrosine phosphatase 4A1)

Targets supported by HITS-CLIP (1189):
AAK1 ABCC10 ABHD18 ACACA ACAD10 ACBD6 ACO1 ACOX2 ACTR3 ACVR1 ACVR2A ADAM12 ADAMTS17 ADAMTS9 ADAR ADCY9 ADGRG6 ADRA2A AEBP2 AGL AGO2 AGO3 AGTPBP1 AHCTF1 AHI1
AIG1 AKAP11 AKAP9 AKTIP ALDH18A1 ALDH1A3 ALDH3B2 ALG2 ALKBH5 AMD1 AMFR AMIGO2 ANGEL2 ANKFY1 ANKRD10 ANKRD13A ANKRD44 ANKRD50 ANKRD52 ANLN ANXA1 AP1G1 AP5M1 APBB2 APC
APEH APH1A APP APPBP2 APPL1 ARAP1 ARF3 ARFGEF3 ARHGAP1 ARHGAP21 ARHGAP23 ARHGAP32 ARHGAP35 ARHGEF12 ARID5B ARMC8 ARNT ARPC2 ARPP19 ASAP2 ASB13 ASXL1 ATF2 ATF5 ATF6
ATF7 ATP1A1 ATP2B1 ATP5MC1 ATP5MC3 ATP5PF ATP6AP2 ATP6V0B ATP6V1A ATP6V1G1 ATP6V1G2-DDX39B ATP9B ATR ATRN ATRNL1 ATXN2L ATXN7 AXL B3GAT1 B3GNT2 BAP1 BAZ2B BCKDHB BCL2L13 BCL9
BCLAF1 BCOR BECN1 BHLHE40 BICD2 BICRAL BIRC5 BIRC6 BKGD BLMH BLTP1 BMP1 BOD1L1 BRD4 BRWD3 BTAF1 BTBD7 BTG2 BUB1B C17orf113 C1orf122 C21orf91 C2CD5 C5orf24 C6orf120
CAB39L CAD CADPS2 CALM1 CALU CAMK2G CAND1 CAP2 CAPRIN2 CARM1 CASP2 CBLL1 CCDC117 CCDC138 CCDC47 CCDC85C CCND2 CCNI CCNL2 CCNT1 CCNY CCSER2 CCT8 CD47 CDC25A
CDC27 CDC42 CDC42BPA CDC42BPB CDC50B CDH11 CDK13 CDK17 CDON CDYL2 CELA3A CELF1 CENPF CENPL CEP120 CEP135 CEP15 CEP152 CEP41 CEP43 CEP57 CEP85L CEPT1 CFAP298 CFAP97
CFDP1 CFL2 CGGBP1 CHCHD3 CHD2 CHD4 CHD6 CHD8 CHD9 CHN1 CHP1 CHPT1 CHST9 CHTOP CLCN5 CLINT1 CLIP2 CLOCK CLTC CMTM6 CNBP CNOT6 COA5 COG3 COG5
COL12A1 COPB1 COPS3 CPB1 CPD CPEB4 CPLANE1 CPSF6 CPSF7 CREBBP CREBRF CREM CRYBG3 CSGALNACT2 CSNK1A1 CSNK2A1 CSTF1 CSTPP1 CTBP2 CTPS1 CUEDC2 CUL2 CWC22 CWC25 CXCL12
CXCL5 CYFIP1 CYP26B1 DARS1 DCAF1 DCTN3 DCTN5 DCUN1D3 DDAH1 DDB1 DDHD2 DDIT4L DDOST DDX31 DDX39B DDX5 DDX59 DELE1 DENND4C DENND6A DEPDC1B DESI1 DGLUCY DHX15 DIABLO
DICER1 DIMT1 DIP2B DIXDC1 DLAT DLG1 DMXL1 DNAJC6 DNAJC8 DOCK1 DOCK5 DOCK7 DOCK9 DOLK DORIP1 DPH3 DPY19L4 DPYD DR1 DROSHA DSCC1 DSG1 DSG2 DST DTWD2
DUSP14 DUSP16 DYNC1LI1 DYRK2 E2F3 E2F4 E2F5 E2F7 EBAG9 ECHDC1 ECT2 EDIL3 EEF1A1 EFNA5 EFR3A EGR3 EIF3A EIF4A3 EIF4EBP2 EIF4G1 EIF4G3 ELAC1 ELK3 ELMOD1 ELMOD2
ELOVL6 ELP1 EML4 ENC1 ENOX1 ENOX2 ENSG00000251184 ENSG00000255330 ENSG00000264058 ENSG00000266302 ENSG00000273217 ENSG00000282034 ENSG00000282988 ENSG00000283761 ENSG00000283782 ENSG00000285238 ENSG00000285330 ENSG00000285827 ENSG00000288914 ENSG00000289360 ENSG00000289694 ENSG00000289720 ENSG00000290318 ENTPD5 EPB41L3
EPC2 EPN1 EPRS1 ERCC6L2 ERG ESPL1 ESPN ESRP2 ESRRG ESYT2 ETNK1 EVI5 EXOC1 EXOC2 EXT1 EXTL2 EZH2 F3 FAF1 FAM13B FAM168B FAM171A1 FAM220A FAM47E-STBD1 FAM8A1
FASTKD3 FAT1 FAT4 FBLN1 FBXL19 FBXL20 FBXO33 FBXO42 FBXO7 FBXW2 FBXW7 FCHO2 FDPS FEM1B FIGNL1 FKBP4 FKBP5 FMR1 FNBP1L FNBP4 FNDC3A FNIP1 FOXO3B FOXP1 FOXP2
FRMD4A FRMD6 FRS2 FST FUBP1 FUBP3 FUS FYTTD1 G2E3 G3BP2 GAB1 GABARAPL2 GABPB1 GALNT10 GALNT4 GARNL3 GART GATA3 GATA6 GATAD2B GBE1 GEMIN5 GFOD1 GGA3 GGNBP2
GJA1 GLCCI1 GLCE GLRX2 GLS GNAQ GNL1 GNPTG GOLGA3 GOLGA4 GOSR1 GPAT4 GPM6B GPN1 GPR137 GPR137C GPR26 GPR27 GREB1L GRIA2 GSK3B GSN GTF2A1 GTPBP2 GUCY1B1
H1-0 H2AC17 H2AC7 HADHB HAPSTR1 HCFC2 HEATR5A HEATR5B HEATR6 HECTD4 HERC1 HIPK1 HIPK2 HIPK3 HIVEP1 HIVEP2 HLF HMCN1 HMG20A HMGCS1 HNRNPA2B1 HNRNPAB HNRNPC HNRNPH2 HNRNPR
HOXC11 HPS5 HSD17B11 HSDL1 HSPA4L HSPD1 HTRA3 HTT HUWE1 IARS1 IBA57 IBTK ICE1 IDE IFFO2 IFNAR1 IFT172 IFT70A IGF1R IGF2BP2 IKZF2 IL1RAPL1 ILF3 INO80D INPP4A
INPP4B INTS13 INTU IPO11 IQCJ-SCHIP1 IREB2 IRF6 IRS1 IRS2 ITCH ITFG1 ITGAV ITGB8 JAZF1 JKAMP JOSD1 JPH1 KAT6B KBTBD2 KCNA3 KCNC2 KCND2 KCTD3 KDM3B KDM5B
KIAA0232 KIAA0408 KIAA1217 KIAA1671 KIF17 KIF1C KIF2A KIF3A KIF3C KLF12 KLF3 KLHDC10 KLHDC2 KLHL2 KLHL20 KLHL24 KLHL7 KRR1 KSR1 KTN1 KYAT3 LAP3 LCOR LIMA1 LIN52
LIN54 LMLN LMO4 LOC128125816 LONP1 LONRF2 LPIN1 LPP LRP6 LRRC1 LRRC8A LSM14B LSS LUC7L3 LY75 LY75-CD302 LYRM7 MACF1 MACO1 MAGT1 MANEA MAP1B MAP3K1 MAP3K7 MAP3K9
MAPK1 MAPK14 MAPK6 MAPK8 MARCHF7 MARVELD2 MAST4 MATR3 MBTD1 MCFD2 MCM3 MCM5 MCTP2 MDN1 ME2 MED12 MED13L MED14 MET METTL2A MGAT5 MGMT MIER3 MIMS1 MINDY3
MITF MLLT10 MMS22L MORF4L2 MOSPD1 MPHOSPH9 MPZL1 MRE11 MRPS27 MRPS35 MRTFB MSANTD4 MSH6 MSI2 MSL1 MTCH1 MTCL1 MTF1 MTF2 MTHFS MTMR12 MTMR6 MTOR MTPN MYBL1
MYH10 MYNN MYO18A MYO1B MYO5A NAA15 NAA35 NAA60 NAGK NAP1L4 NARS1 NBEAL1 NBR1 NCAPG NCKAP1 NCKIPSD NCOA2 NCOA3 NCOA6 NDRG3 NDUFAF5 NDUFS1 NEDD1 NEDD8 NEK6
NELFCD NET1 NETO2 NF1 NFX1 NIPA1 NIPAL3 NIPBL NKAPD1 NKIRAS1 NME1 NOL9 NOMO2 NOTCH3 NPEPPS NPHP3 NPHP3-ACAD11 NPTX1 NRDC NSD3 NUBP1 NUCKS1 NUMBL NUP153 NUP188
NUP88 NUP98 NUSAP1 OAZ2 ODC1 OGA OGFRL1 OGT OLFM1 ONECUT2 OSBPL11 OSBPL6 OSBPL8 OSBPL9 OSGIN2 OXR1 OXSR1 P2RY1 PAFAH1B1 PAG1 PAIP2 PAM PANK3 PAPOLG PAPSS1
PAQR3 PCCA PCDH8 PCDH9 PCGF3 PCGF5 PCM1 PCNX1 PDCD10 PDCD1LG2 PDCD4 PDE12 PDE4B PDE7A PDE7B PDE8B PDGFA PDGFRA PDK1 PDS5B PDZD8 PEBP1 PEDS1-UBE2V1 PEG3 PELI1
PERP PFDN4 PGK1 PGRMC1 PHB2 PHC3 PHF13 PHLDA1 PHLPP1 PHRF1 PIGN PIGV PIGW PIK3C3 PIK3CB PIKFYVE PITHD1 PITPNB PITPNM1 PLAG1 PLAGL2 PLAUR PLS1 PLXNA3 PNISR
POC1B-GALNT4 POC5 POGLUT3 POGZ PPDPF PPIL2 PPIP5K2 PPM1E PPM1H PPM1L PPP1R12A PPP1R8 PPP2CA PPP2CB PPP2R1B PPP2R2A PPP2R3A PPP2R5C PPP3R1 PPP4R1 PPP6R3 PPT1 PRDM10 PRDX6 PREX1
PRKAG2 PRKAR1A PRKAR2A PRKCE PRKCI PRKD2 PRKD3 PRMT1 PRP4K PRPF38B PRPF39 PRTG PSMA1 PSMB2 PSMC6 PSMD14 PSMD2 PSME4 PTBP2 PTCH1 PTGES3 PTPN4 PTPN5 PTPRG PUM1
PURA PWWP2A PXDN PXK PYGO1 PYGO2 QSER1 RAB31 RAB3GAP1 RAB5A RAB5B RAB5IF RABEP1 RABGAP1 RABL6 RAC1 RAD50 RAI1 RALGAPB RANBP9 RAP2C RAPGEF2 RAPGEF5 RASA1 RBBP9
RBL1 RBM14 RBM22 RBM23 RBM24 RBM47 RBMS1 RDH10 RECQL REEP1 REL RESF1 REV3L RFK RFX1 RFX7 RGMB RGS17 RHOA RHOB RHPN2 RIC1 RNF114 RNF122 RNF13
RNF145 RNF146 RNF169 RNF185 RNF213 RNF220 RNF44 RNF7 RNFT1 ROCK1 RPL36A-HNRNPH2 RPL7L1 RPRD1A RPS6KB1 RPS8 RPSA RRM1 RRP15 RSF1 RSPRY1 RWDD2B SACM1L SAMD8 SAMTOR SBNO1
SCAF11 SCAI SCAP SCD5 SCG2 SCHIP1 SCN8A SCNN1A SCOC SDC2 SDR16C5 SEC11A SEC16A SEC23A SEC23IP SEC63 SEH1L SEL1L SELENOI SELENOK SENP2 SENP6 SEPTIN7 SEPTIN9 SERINC1
SESN3 SETD1B SETX SF3B3 SFSWAP SGK1 SH3BGRL SH3BP5 SH3D19 SH3GLB1 SHLD2 SIDT2 SIK2 SIPA1L2 SKP2 SLAIN2 SLC12A5 SLC16A2 SLC19A2 SLC25A13 SLC25A16 SLC25A17 SLC30A4 SLC30A9 SLC31A2
SLC35A3 SLC35A5 SLC35B3 SLC35F5 SLC37A3 SLC38A1 SLC38A2 SLC44A1 SLC49A4 SLC4A7 SLC5A3 SLC5A6 SLC66A3 SLC6A17 SLF1 SLIT3 SLITRK5 SMAD3 SMARCA2 SMARCAD1 SMARCE1 SMC2 SMC5 SMCHD1 SMCR8
SMIM10L3 SMIM14 SMURF1 SMYD4 SNW1 SNX18 SNX2 SNX27 SNX30 SOCS4 SOCS5 SOCS7 SORBS2 SOS1 SOX4 SOX6 SOX9 SP1 SP3 SP4 SPATA2 SPATA20 SPATS2L SPEN SPG11
SPIN4 SPOPL SPPL2A SPRED2 SPRY4 SPRYD3 SPTBN1 SPTBN2 SRBD1 SRCAP SRF SRGAP2 SRP9 SRRT SRSF7 SS18L2 SSX2IP STAG1 STARD7 STAU2 STBD1 STK16 STK3 STX16 STX2
SUCO SUGT1 SULF2 SULT1C2 SUMF2 SUPT20H SUPV3L1 SVIL SYBU SYN1 SYNE3 TAB3 TANC2 TANGO6 TAOK1 TARBP1 TARDBP TASOR TBC1D17 TBC1D2 TBC1D2B TBC1D9 TBL1XR1 TBR1 TDG
TDRD1 TENT2 TENT4A TENT4B TENT5C TET2 TF TGIF2 TGIF2-RAB5IF THADA THRB TIAL1 TIAM1 TJP1 TLCD4 TLCD4-RWDD3 TLK1 TLK2 TM9SF2 TM9SF3 TMED9 TMEM131 TMEM131L TMEM135 TMEM150C
TMEM168 TMEM248 TMEM41B TMEM87B TMF1 TMOD3 TMPO TMTC3 TNC TNFAIP3 TNFRSF25 TNKS2 TNPO3 TNRC6C TOP1 TOP3A TOPBP1 TOR1A TP53BP1 TP53INP1 TPBG TRA2B TRAM1 TRIM2 TRIM23
TRIM33 TRIM37 TRIO TRIP6 TRPS1 TSC22D2 TSHZ1 TSKU TSPAN13 TSPAN14 TSPAN2 TSPAN4 TTC28 TTC9 TTF2 TTK TTLL7 TTPAL TUBA1A TUBB TULP4 TXLNA TXNIP TXNRD3 U2AF1
U2SURP UBE2E1 UBE2K UBE2Q2 UBE2V1 UBE2V2 UBE2Z UBE3A UBE4A UBFD1 UBR1 UFL1 UGP2 UHMK1 UHRF2 UIMC1 UMPS UNC13C UNC80 UPRT USF3 USP32 USP33 USP34 USP37
USP38 USP45 USP47 USP51 USP6 USP6NL USP9X USP9Y USPL1 UTP25 VBP1 VCAN VIRMA VKORC1L1 VPS13C VPS13D VPS54 VRK1 WASF1 WDFY3 WDR17 WDR20 WDR41 WDR43 WDR5B
WRN WSB1 WTAP WWC2 XAB2 XPO7 XPR1 XRN2 YAF2 YLPM1 YPEL5 YRDC YTHDC1 YTHDC2 YTHDF3 YY1 ZBED6 ZBTB10 ZBTB18 ZBTB20 ZBTB21 ZBTB44 ZBTB48 ZC3H14 ZC3H4
ZCCHC24 ZCCHC3 ZCCHC8 ZDHHC17 ZDHHC21 ZFAND5 ZFC3H1 ZFHX3 ZFX ZFYVE9 ZKSCAN2 ZMYM1 ZMYM5 ZMYND19 ZNF12 ZNF121 ZNF207 ZNF24 ZNF267 ZNF384 ZNF385D ZNF407 ZNF436 ZNF462 ZNF507
ZNF558 ZNF566 ZNF592 ZNF609 ZNF644 ZNF654 ZNF664 ZNF668 ZNF770 ZNF790 ZNF827 ZNF891 ZYG11B ZZEF1

Targets supported by HITS-CLIP, Luciferase Reporter Assay, Western Blot, qPCR (2):
PTEN, TFAP2C

Targets supported by HITS-CLIP, PAR-CLIP (101):
- PRKDC (protein kinase, DNA-activated, catalytic subunit)
- APLP2 (amyloid beta precursor like protein 2)
- CANX (calnexin)
- LARP4B (La ribonucleoprotein 4B)
- SLC25A3 (solute carrier family 25 member 3)
- DYNLL2 (dynein light chain LC8-type 2)
- WWC1 (WW and C2 domain containing 1)
- USP22 (ubiquitin specific peptidase 22)
- DHX37 (DEAH-box helicase 37)
- HSP90AA1 (heat shock protein 90 alpha family class A member 1)
- CDK12 (cyclin dependent kinase 12)
- HNRNPF (heterogeneous nuclear ribonucleoprotein F)
- FLNB (filamin B)
- ERC1 (ELKS/RAB6-interacting/CAST family member 1)
- FHIP2A (FHF complex subunit HOOK interacting protein 2A)
- FN1 (fibronectin 1)
- ABL1 (ABL proto-oncogene 1, non-receptor tyrosine kinase)
- NAP1L1 (nucleosome assembly protein 1 like 1)
- ARID1A (AT-rich interaction domain 1A)
- DUSP6 (dual specificity phosphatase 6)
- SMG7 (SMG7 nonsense mediated mRNA decay factor)
- ZNF503 (zinc finger protein 503)
- CDK2 (cyclin dependent kinase 2)
- FNIP2 (folliculin interacting protein 2)
- GRHL2 (grainyhead like transcription factor 2)
- ASH1L (ASH1 like histone lysine methyltransferase)
- SHISA5 (shisa family member 5)
- NUP155 (nucleoporin 155)
- ZCCHC14 (zinc finger CCHC-type containing 14)
- USP53 (ubiquitin specific peptidase 53)
- POLH (DNA polymerase eta)
- ADNP (activity dependent neuroprotector homeobox)
- CCNT2 (cyclin T2)
- ZFR (zinc finger RNA binding protein)
- LOC128125822 (uncharacterized LOC128125822)
- RC3H1 (ring finger and CCCH-type domains 1)
- FBXW11 (F-box and WD repeat domain containing 11)
- UBA3 (ubiquitin like modifier activating enzyme 3)
- UBE2H (ubiquitin conjugating enzyme E2 H)
- FOXJ3 (forkhead box J3)
- SAAL1 (serum amyloid A like 1)
- ORMDL1 (ORMDL sphingolipid biosynthesis regulator 1)
- DLC1 (DLC1 Rho GTPase activating protein)
- SERF2 (small EDRK-rich factor 2)
- SEC61A1 (SEC61 translocon subunit alpha 1)
- DMWD (DM1 locus, WD repeat containing)
- MED1 (mediator complex subunit 1)
- SF3B1 (splicing factor 3b subunit 1)
- TNS3 (tensin 3)
- UBAP1 (ubiquitin associated protein 1)
- MAP7D1 (MAP7 domain containing 1)
- FNDC3B (fibronectin type III domain containing 3B)
- COX15 (cytochrome c oxidase assembly factor COX15)
- ZNF618 (zinc finger protein 618)
- BAHD1 (bromo adjacent homology domain containing 1)
- PTPN12 (protein tyrosine phosphatase non-receptor type 12)
- ITGA6 (integrin subunit alpha 6)
- SLC25A44 (solute carrier family 25 member 44)
- TRAM2 (translocation associated membrane protein 2)
- BRD1 (bromodomain containing 1)
- HECTD1 (HECT domain E3 ubiquitin protein ligase 1)
- MARCHF5 (membrane associated ring-CH-type finger 5)
- CDKN1A (cyclin dependent kinase inhibitor 1A)
- ZNF518B (zinc finger protein 518B)
- IPO13 (importin 13)
- SIAH1 (siah E3 ubiquitin protein ligase 1)
- EIF3I (eukaryotic translation initiation factor 3 subunit I)
- KMT2D (lysine methyltransferase 2D)
- VASP (vasodilator stimulated phosphoprotein)
- KMT2A (lysine methyltransferase 2A)
- HDLBP (high density lipoprotein binding protein)
- NPTN (neuroplastin)
- TMEM170B (transmembrane protein 170B)
- BBX (BBX high mobility group box domain containing)
- RAB8B (RAB8B, member RAS oncogene family)
- DOLPP1 (dolichyldiphosphatase 1)
- TSPAN5 (tetraspanin 5)
- GTF3C2 (general transcription factor IIIC subunit 2)
- NFAT5 (nuclear factor of activated T cells 5)
- GIGYF1 (GRB10 interacting GYF protein 1)
- TCF12 (transcription factor 12)
- ADAM10 (ADAM metallopeptidase domain 10)
- CRIPT (CXXC repeat containing interactor of PDZ3 domain)
- SIX4 (SIX homeobox 4)
- KLF6 (KLF transcription factor 6)
- NFIA (nuclear factor I A)
- SENP5 (SUMO specific peptidase 5)
- NASP (nuclear autoantigenic sperm protein)
- SON (SON DNA and RNA binding protein)
- TCERG1 (transcription elongation regulator 1)
- ERO1A (endoplasmic reticulum oxidoreductase 1 alpha)
- ZNF148 (zinc finger protein 148)
- KAT6A (lysine acetyltransferase 6A)
- ZBTB34 (zinc finger and BTB domain containing 34)
- PAPOLA (poly(A) polymerase alpha)
- TNKS (tankyrase)
- BRD3 (bromodomain containing 3)
- CNOT1 (CCR4-NOT transcription complex subunit 1)
- SELENOT (selenoprotein T)
- SEMA6A (semaphorin 6A)
- KMT2B (lysine methyltransferase 2B)

Targets supported by HITS-CLIP, PAR-CLIP, RNA-Seq (10):
ABL2, DUSP3, GNA13, IPO5, KCTD20, MBNL1, PHLPP2, SAR1A, THBS1, YAP1

Targets supported by HITS-CLIP, PAR-CLIP, RNA-Seq, qCLASH (2):
- DPYSL2 (dihydropyrimidinase like 2)
- ANP32E (acidic nuclear phosphoprotein 32 family member E)

Targets supported by HITS-CLIP, PAR-CLIP, qCLASH (9):
- CABLES1 (Cdk5 and Abl enzyme substrate 1)
- PABPC4 (poly(A) binding protein cytoplasmic 4)
- CNIH1 (cornichon family member 1)
- C6orf62 (chromosome 6 open reading frame 62)
- LAMTOR3 (late endosomal/lysosomal adaptor, MAPK and MTOR activator 3)
- VAPA (VAMP associated protein A)
- CDC25B (cell division cycle 25B)
- DYNC1H1 (dynein cytoplasmic 1 heavy chain 1)
- WNK1 (WNK lysine deficient protein kinase 1)

Targets supported by HITS-CLIP, RNA-Seq (41):
ACOT7, ARPC5, BMPR2, CAMSAP2, CBX6, CCNG1, DCP2, DEK, DESI2, DNAJC13, DPY19L3, DSTYK, ENTPD7, FAM91A1, LARP4, LBR, LZIC, MBTPS2, NRP1, PGRMC2, PPT2, PREPL, PRKACB, RALGPS2, RANBP6,
RMND5A, RNF139, SERPINE1, SLC20A1, SLC30A1, SLC35D1, SLC71A1, SLC7A2, SMIM13, SNRPB2, SPDL1, TGFB2, TGFBR1, TMEM64, TNRC6B, YWHAG

Targets supported by HITS-CLIP, RNA-Seq, qCLASH (8):
- CDK6 (cyclin dependent kinase 6)
- CDKN3 (cyclin dependent kinase inhibitor 3)
- DPY19L1 (dpy-19 like C-mannosyltransferase 1)
- MAP2K4 (mitogen-activated protein kinase kinase 4)
- NUP43 (nucleoporin 43)
- PDHA1 (pyruvate dehydrogenase E1 subunit alpha 1)
- TNPO1 (transportin 1)
- TRMT112 (tRNA methyltransferase activator subunit 11-2)

Targets supported by HITS-CLIP, qCLASH (37):
ANKRD17, AP2S1, CCDC6, CERS6, DIS3, FAM199X, FOSB, FOXC1, GNPTAB, GRK2, HS2ST1, IRF2BP2, JAG1, KDM6A, LGR4, LSM14A, MAT2A, OGFOD1, PCF11, PKDCC, PLA2G12A, POLR1E, RASA2, RBM15, RPS29,
SCD, SECISBP2, SNRPD1, SPAG9, SRP72, STRN, TADA1, TET3, TOMM20, USP7, WDR1, ZNF281

Targets supported by Luciferase Reporter Assay (3):
CXCL2, GDAP1, GEMIN2

Targets supported by Luciferase Reporter Assay, PAR-CLIP (1):
CCNE2

Targets supported by Luciferase Reporter Assay, PAR-CLIP, RNA-Seq, Western Blot (1):
ZEB1

Targets supported by Luciferase Reporter Assay, Western Blot, qPCR (1):
CTNNB1

Targets supported by PAR-CLIP (235):
ABCD3, ACBD4, ACTB, ACTG1, ADAM15, AFF4, AKIRIN1, ALDH5A1, ALYREF, ANKRD11, ANKS1A, AP2B1, ARHGAP12, ARID3A, ARIH1, ATF4, ATOSA, ATP13A3, ATP2A2, ATXN7-1, ATXN7L3, BAK1, BAZ2A, BCL9L, BICDL1,
BTN2A1, C3orf52, CACTIN, CALM2, CAVIN1, CCDC178, CCN1, CELSR1, CERS2, CHMP1A, CKAP2L, CKB, CLIP4, COPA, COPZ1, CRIM1, CSTB, CTCF, CUL3, CUX1, CYTIP, DCAF7, DDR1, DENND2A, DGCR2,
DIAPH1, DKK1, DNMT1, DPP8, EDC4, EEF2, EHD1, EIF1, ELOA, ENSG00000198211, ENSG00000260272, F11R, FAF2, FAM193A, FBXL2, FGFR1, FOXK1, FRRS1, GAREM2, GCN1, GLG1, GLUL, GRB2, HDGF, HEATR1,
HEMK1, HK1, HMGXB3, HSP90AB1, HSPA1B, HSPA5, IGF2, IGSF3, IKZF5, INO80E, INPP5K, INTS1, ITGB4, ITPR3, ITPRIPL1, ITSN1, KCMF1, KCP, KIF11, KIRREL1, KLF13, KMT2E, KPNA2, LATS2, LZTS2,
M6PR, MAPKBP1, MAVS, MCL1, MCM10, MDM4, MECP2, MED15, MED6, MEF2D, MMP24, MRPL37, MRPS31, MT-CO1, MXD4, MYBL2, MYC, MYH14, MYH9, MYOF, NACC1, NACC2, NCAPH2, NCBP2, NCK1,
NCOR2, NECTIN1, NFE2L2, NFIX, NLGN2, NME6, NONO, NOTCH2, NPTXR, NR4A1, NUCLEOLIN, NUDT21, NUMA1, NUP210, NUTF2, OGG1, OPA3, PACSIN1, PALB2, PCBP1, PCDHA9, PCID2, PEG10, PIN4, POLR2A,
PPM1A, PPP1R15A, PPP4R3A, PRDX4, PRKCD, PRPF18, PRPF8, PRPS1, PSMA6, PTPRU, QKI, RAD23B, RAF1, RALY, RBM38, RBMS2, RCC1, RGP1, RNF26, RNF38, RPL11, SACK1G, SART3, SBF1, SBK1,
SCAMP5, SCARB1, SEC24C, SEPTIN2, SF1, SH3BP5L, SHANK3, SHISAL1, SIK1, SKIL, SLC1A5, SLC35F6, SLC37A4, SLC39A1, SLC39A7, SLC4A2, SLC7A11, SND1, SNRK, SQLE, STAG2, STAMBPL1, STX3, SUGP2, SYT7,
TACO1, TAF15, TBC1D14, TET1, TIMP2, TMEM167A, TMUB1, TNRC6A, TSC1, TTLL4, TUBGCP4, TXNDC12, UBA1, UBAP2L, UBE2D4, UBE2W, UCK2, UEVLD, UFD1, UGGT1, USP28, USP31, VCL, VCP, VCPIP1,
WBP1, WNT7B, WRNIP1, XPO6, ZBTB41, ZNF451, ZNF622, ZNF92, ZNFX1, ZSCAN29

Targets supported by PAR-CLIP, RNA-Seq (6):
AK4, WWTR1, PPP1CC, SLC16A3, KIDINS220, HS6ST2

Targets supported by PAR-CLIP, qCLASH (8):
- MARCHF6 (membrane associated ring-CH-type finger 6)
- KRT10 (keratin 10)
- MDM2 (MDM2 proto-oncogene)
- ACVR2B (activin A receptor type 2B)
- ACIN1 (apoptotic chromatin condensation inducer 1)
- TNFRSF10D (TNF receptor superfamily member 10d)
- TUBB4B (tubulin beta 4B class IVb)
- AKAP12 (A-kinase anchoring protein 12)

Targets supported by RNA-Seq (45):
- ADGRE5 (adhesion G protein-coupled receptor E5)
- ARFGEF2 (ARF guanine nucleotide exchange factor 2)
- ATXN1 (ataxin 1)
- CBL (Cbl proto-oncogene)
- CLDND1 (claudin domain containing 1)
- CMPK1 (cytidine/uridine monophosphate kinase 1)
- CUL4B (cullin 4B)
- CYP1B1 (cytochrome P450 family 1 subfamily B member 1)
- EIF6 (eukaryotic translation initiation factor 6)
- ELL2 (elongation factor for RNA polymerase II 2)
- EPAS1 (endothelial PAS domain protein 1)
- EPHA5 (EPH receptor A5)
- EXOC5 (exocyst complex component 5)
- GAN (gigaxonin)
- GAS1 (growth arrest specific 1)
- GNB4 (G protein subunit beta 4)
- HSPA13 (heat shock protein family A (Hsp70) member 13)
- IFRD1 (interferon related developmental regulator 1)
- IGFBP4 (insulin like growth factor binding protein 4)
- KCTD16 (potassium channel tetramerization domain containing 16)
- LIFR (LIF receptor subunit alpha)
- LRRC8B (leucine rich repeat containing 8 VRAC subunit B)
- LYPD1 (LY6/PLAUR domain containing 1)
- MAN2A1 (mannosidase alpha class 2A member 1)
- MAP3K3 (mitogen-activated protein kinase kinase kinase 3)
- MYOCD (myocardin)
- NCR3LG1 (natural killer cell cytotoxicity receptor 3 ligand 1)
- NTN4 (netrin 4)
- PAFAH1B2 (platelet activating factor acetylhydrolase 1b catalytic subunit 2)
- PGM2L1 (phosphoglucomutase 2 like 1)
- PPFIBP1 (PPFIB scaffold protein 1)
- PRR11 (proline rich 11)
- RASSF8 (Ras association domain family member 8)
- RHEB (Ras homolog, mTORC1 binding)
- RNF149 (ring finger protein 149)
- SLC25A15 (solute carrier family 25 member 15)
- SLC39A10 (solute carrier family 39 member 10)
- SLC39A9 (solute carrier family 39 member 9)
- SRM (spermidine synthase)
- STAT5B (signal transducer and activator of transcription 5B)
- STMN1 (stathmin 1)
- TMEM209 (transmembrane protein 209)
- UMAD1 (UBAP1-MVB12-associated (UMA) domain containing 1)
- XPOT (exportin for tRNA)
- ZMAT3 (zinc finger matrin-type 3)

Targets supported by RNA-Seq, Western Blot, qPCR (1):
ZEB2

Targets supported by Western Blot (5):
CCND1, CDH2, FOSL1, MMP9, TCF4

Targets supported by qCLASH (61):
- PABPC1 (poly(A) binding protein cytoplasmic 1)
- ERMP1 (endoplasmic reticulum metallopeptidase 1)
- IARS2 (isoleucyl-tRNA synthetase 2, mitochondrial)
- SDC4 (syndecan 4)
- LAMTOR1 (late endosomal/lysosomal adaptor, MAPK and MTOR activator 1)
- MARCKS (myristoylated alanine rich protein kinase C substrate)
- SYDE1 (synapse defective Rho GTPase activating protein 1)
- CYBB (cytochrome b-245 beta chain)
- PYCARD (PYD and CARD domain containing)
- PEX12 (peroxisomal biogenesis factor 12)
- NOX1 (NADPH oxidase 1)
- TRIM28 (tripartite motif containing 28)
- PIP4K2B (phosphatidylinositol-5-phosphate 4-kinase type 2 beta)
- ACTR2 (actin related protein 2)
- JUN (Jun proto-oncogene, AP-1 transcription factor subunit)
- POLQ (DNA polymerase theta)
- H2BC8 (H2B clustered histone 8)
- CPNE8 (copine 8)
- CAPRIN1 (cell cycle associated protein 1)
- HNRNPA1 (heterogeneous nuclear ribonucleoprotein A1)
- FZD6 (frizzled class receptor 6)
- PSMA7 (proteasome 20S subunit alpha 7)
- ZFAND3 (zinc finger AN1-type containing 3)
- RNF138 (ring finger protein 138)
- EIF3CL (eukaryotic translation initiation factor 3 subunit C like)
- NBEAL2 (neurobeachin like 2)
- KHDRBS3 (KH RNA binding domain containing, signal transduction associated 3)
- PSAP (prosaposin)
- PPP1R2 (protein phosphatase 1 regulatory inhibitor subunit 2)
- KLF10 (KLF transcription factor 10)
- COX7C (cytochrome c oxidase subunit 7C)
- EIF4G2 (eukaryotic translation initiation factor 4 gamma 2)
- CTSA (cathepsin A)
- MAP3K6 (mitogen-activated protein kinase kinase kinase 6)
- ZNF74 (zinc finger protein 74)
- PIM2 (Pim-2 proto-oncogene, serine/threonine kinase)
- FGB (fibrinogen beta chain)
- PLCG2 (phospholipase C gamma 2)
- ARHGAP42 (Rho GTPase activating protein 42)
- ZNF335 (zinc finger protein 335)
- TNFRSF10B (TNF receptor superfamily member 10b)
- EIF3L (eukaryotic translation initiation factor 3 subunit L)
- RELA (RELA proto-oncogene, NF-kB subunit)
- IPO8 (importin 8)
- EXOC6B (exocyst complex component 6B)
- XYLT1 (xylosyltransferase 1)
- MT-ND5 (mitochondrially encoded NADH dehydrogenase 5)
- MT-ND1 (mitochondrially encoded NADH dehydrogenase 1)
- ALG9 (ALG9 alpha-1,2-mannosyltransferase)
- SEPTIN10 (septin 10)
- NEB (nebulin)
- GOT1 (glutamic-oxaloacetic transaminase 1)
- DHX40 (DEAH-box helicase 40)
- DTL (denticleless E3 ubiquitin protein ligase adapter)
- PAWR (pro-apoptotic WT1 regulator)
- EIF5 (eukaryotic translation initiation factor 5)
- MT-ND4 (mitochondrially encoded NADH dehydrogenase 4)
- CTDSPL (CTD small phosphatase like)
- MT-ATP6 (mitochondrially encoded ATP synthase 6)
- ATAD2B (ATPase family AAA domain containing 2B)
- DHX35 (DEAH-box helicase 35)

microRNA: hsa-miR-200a-3p
